Disease: familial hypocalciuric hypercalcemia 2
Species: Rattus norvegicus
Database: Alliance of Genome Resources disease annotations
Description: A familial hypocalciuric hypercalcemia that has material basis in heterozygous mutation in the GNA11 gene on chromosome 19p13.
Identifier: DOID:0060701
Synonyms: familial benign hypercalcemia, type 2; familial benign hypercalcemia, type II; familial hypocalciuric hypercalcemia type 2; familial hypocalciuric hypercalcemia, type II; FBH2; FHH type 2
Parent terms: is a familial hypocalciuric hypercalcemia
Evidence codes: IEA electronic annotation

Associated genes (1):
- Gna11 (G protein subunit alpha 11): implicated via orthology, IEA based on GNA11 (Hsa)
